# Congenital Erythropoietic Porphyria (CEP) or Gunther Disease

Organism: Rattus norvegicus
Source: SMPDB, Enrichment Map gene sets
Note: members projected from human orthologs

Genes (14):
- Uros (uroporphyrinogen III synthase)
- Ppox (protoporphyrinogen oxidase)
- Blvra (biliverdin reductase A)
- Urod (uroporphyrinogen decarboxylase)
- Ftmt (ferritin mitochondrial)
- Hmox1 (heme oxygenase 1)
- Ugt2b34l1 (UDP glucuronosyltransferase 2 family, polypeptide B34 like 1)
- Gusb (glucuronidase, beta)
- Hmbs (hydroxymethylbilane synthase)
- Cpox (coproporphyrinogen oxidase)
- Alad (aminolevulinate dehydratase)
- Fech (ferrochelatase)
- Flvcr2 (FLVCR choline and putative heme transporter 2)
- Cox15 (cytochrome c oxidase assembly factor COX15)

Identifier: SMP0000345
